GO term: atrial cardiac muscle cell to AV node cell communication by electrical coupling
Species: Bos taurus
Database: Gene Ontology annotations
Description: The process that mediates signaling interactions between an atrial cardiomyocyte and an AV node cell by transfer of current between their adjacent cytoplasms via intercellular protein channels.
Identifier: GO:0086044
Synonyms: atrial cardiomyocyte to atrioventricular node cell communication by electrical coupling; atrial cardiomyocyte to AV node cell communication by electrical coupling
Parent terms: is a cell communication by electrical coupling involved in cardiac conduction; is a atrial cardiac muscle cell to AV node cell communication
Aspect: biological process
Evidence codes: IBA biological aspect of ancestor; IEA electronic annotation

Genes annotated directly (1):
- GJA5 (gap junction protein alpha 5): involved in, IBA; IEA
